Organism: Xenopus tropicalis
Source: Alliance of Genome Resources disease annotations
Evidence codes: IEA electronic annotation

Associated genes (3):
- thrb: implicated via orthology, IEA based on THRB (Hsa); IEA based on THRB (Hsa), Thrb (Mmu), thrb (Dre)
- thra: implicated via orthology, IEA based on Thra (Mmu)
- ncoa1 (nuclear receptor coactivator 1): implicated via orthology, IEA based on Ncoa1 (Mmu)

Disease: thyroid hormone resistance syndrome
An inherited autosomal recessive trait, characterized by peripheral resistance to THYROID HORMONES and the resulting elevation in serum levels of THYROXINE and TRIIODOTHYRONINE. This syndrome is caused by mutations of gene THRB encoding the THYROID HORMONE RECEPTORS BETA in target cells. HYPOTHYROIDISM in these patients is partly overcome by the increased thyroid hormone levels.
Identifier: DOID:11633
Synonyms: generalized resistance to thyroid hormone; generalized thyroid hormone resistance; GRTH; GTHR; Refetoff DeWind DeGroot syndrome; Refetoff syndrome
Parent terms: is a hypothyroidism; is a syndrome; is a hyperthyroxinemia
